Organism: Homo sapiens
Source: Enrichr library GWAS Catalog 2025
Set type: genes mapped to variants associated with a trait
Resource: https://www.ebi.ac.uk/gwas

Genes (77):
NRG3, STXBP5, KRT74, F9, F11, TSPOAP1, LRP4, SMG6, AGBL1, PLCG2, CD93, F2, NUGGC, NLRP2, EIF5A, F5, RUBCN, ARID4A, PROCR, C4BPA, PSG8, SNRNP70, OTUD7A, PDZD9, ZFPM2,
MYH8, F8, CYP4V2, SRRM2, CNTN6, VWF, STX10, BTNL2, ZNF718, GRK5, ROBO4, GEMIN5, CCDC93, GP6, NCAM2, SUSD1, GRP, H1-2, MPHOSPH9, BCOR, E2F7, TGM4, NME7, DDX20, ABO,
RGSL1, POLE4, FGG, EDEM2, TCN2, SLC19A2, PABPC4L, WDR59, SCARA5, FGA, THBD, KLKB1, SLC44A2, ASH2L, SV2C, TSPAN15, PPARGC1A, KIF26B, RETREG1, IGFBP3, PLEK, CSGALNACT1, MIPEP, BRCC3, B3GAT2,
CATSPERB, HRCT1

Gene list: VENOUS THROMBOEMBOLISM
